Organism: Xenopus tropicalis
Source: Gene Ontology annotations
Aspect: cellular component
Evidence codes: IBA biological aspect of ancestor; IEA electronic annotation

Genes annotated directly (1):
- cetp (cholesteryl ester transfer protein): part of, IEA; IBA

Genes annotated directly: part of, IBA (5):
apoa1 apoa4 apoa5 apoe apom

GO term: high-density lipoprotein particle
A lipoprotein particle with a high density (typically 1.063-1.21 g/ml) and a diameter of 5-10 nm that contains APOAs and may contain APOCs and APOE; found in blood and carries lipids from body tissues to the liver as part of the reverse cholesterol transport process.
Identifier: GO:0034364
Synonyms: HDL complex; HDL particle; high-density lipoprotein class complex
Parent terms: is a plasma lipoprotein particle
